microRNA set: TMEM201
Species: Homo sapiens
Database: miEAA, miRTarBase mature

microRNAs (14):
- hsa-let-7b-5p
- hsa-miR-1306-5p
- hsa-miR-1976
- hsa-miR-205-5p
- hsa-miR-22-3p
- hsa-miR-4476
- hsa-miR-4640-5p
- hsa-miR-4726-5p
- hsa-miR-4786-3p
- hsa-miR-6508-3p
- hsa-miR-660-3p
- hsa-miR-671-5p
- hsa-miR-6876-5p
- hsa-miR-8065
